hsa-miR-30c-1-3p (part 2 of 2)
Homo sapiens, DIANA-TarBase v9

Targets supported by HITS-CLIP, PAR-CLIP, continued:
STAT3, STIP1, STK38, STK4, STOM, STT3A, SUCO, SUN1, SUPT6H, TAB3, TAF1, TAOK1, TATDN2, TBC1D14, TBC1D31, TBL1XR1, TCERG1, TEAD1, TEX2, TFAP2C, TFRC, TGIF1, TGOLN2, THBS1, THRAP3,
TICRR, TIMM17B, TIMP2, TJAP1, TJP1, TMED10, TMED9, TMEM101, TMEM131, TMEM138, TMEM168, TMEM259, TMEM50A, TMPO, TNPO1, TNPO2, TNRC6B, TOB1, TOMM20, TOP1, TOP2A, TOP3A, TPD52L2, TRA2B, TRAK1,
TRAM2, TRAPPC14, TRIB1, TRIM33, TRIM44, TRIO, TRMT10C, TRPC4AP, TRRAP, TSC22D1, TSC22D2, TSG101, TSKU, TSN, TSPAN13, TTC17, TTC39C, TTLL4, TXNDC11, TXNDC5, TYK2, TYMS, U2AF2, UBAP2L, UBE2J2,
UBE2R2, UBE2V2, UBE2Z, UBE3C, UBN2, UBQLN1, UBR3, UBR4, UBXN4, UCK2, UHMK1, UHRF2, USP14, USP15, USP21, USP22, USP34, USP42, USP5, USP54, VAMP8, VAPB, VARS1, VCPIP1, VDAC1,
VPS41, WASF1, WASF3, WASL, WDFY1, WDR26, WDR3, WDR43, WDR74, WDR77, WEE1, WNK1, XIAP, XPO4, XPOT, XRN2, YAP1, YIPF1, YOD1, YTHDC1, YWHAE, YWHAQ, YY1, ZBED4, ZBED6,
ZBTB1, ZBTB10, ZBTB18, ZBTB20, ZBTB34, ZBTB4, ZBTB5, ZC3H12C, ZCCHC14, ZDBF2, ZFAT, ZFHX3, ZFP36L1, ZMIZ1, ZMYND8, ZNF106, ZNF148, ZNF24, ZNF281, ZNF292, ZNF462, ZNF644, ZNF652, ZNF703, ZSWIM8,
ZZZ3

Targets supported by HITS-CLIP, PAR-CLIP, qCLASH (1):
- EIF4G2 (eukaryotic translation initiation factor 4 gamma 2)

Targets supported by HITS-CLIP, qCLASH (1):
DHX40

Targets supported by PAR-CLIP (1769):
TM4SF1, EIF4G3, GSE1, PELO, RPLP2, KIAA0040, CCDC88C, ARHGAP6, C5orf24, PABIR1, CILK1, AP2A2, CYB5R4, MUL1, ZNF195, KIF21B, FOXP3, LTA, TNPO3, SND1, TGFBR2, E2F1, CD74, TSPAN17, DDX42,
VCL, MXD1, KCTD5, LGALS3BP, TAB2, ZDHHC9, GNG5, UBA52, MUC5B, UBE2J1, CTNNA1, CPSF7, DAZAP2, ARHGEF11, CHRND, UBXN1, NUMB, CDC42EP1, DDA1, EIF4EBP1, PDE4D, SOD2, NUP62, INHBA, RGCC,
TNC, AP3D1, C6orf132, ASB8, LETM1, RETSAT, SOCS1, HERC2, RASA1, SINHCAF, BLZF1, CDC34, PRKAB1, MCPH1, CCNK, TNFRSF12A, ARHGEF18, PAK1, HBP1, BEND3, MED17, SNRNP27, LOC128125816, ZWINT, H2AZ2,
EIF1, MBD6, DNAH17, KIAA1958, PFDN2, TMEM185B, TUBA1B, TSR1, EFNA3, CLN8, COL6A2, TNS3, POLR2A, SF1, DVL3, GRINA, ARHGAP27, SPRED1, CLDN12, GAA, CSNK2A1, MDC1, METTL15, DNAJA1, PLCXD2,
TTLL12, HLA-DMB, PPP1R14B, FASN, METTL21A, INTS10, ALKBH5, STRIP2, NEU3, SLC5A6, BABAM1, ACYP2, PRMT2IP, MRPL49, ARHGEF6, MRPL18, RPL24, DVL2, RHOA, RBM19, PRR14, IL1B, MYDGF, PARP1, MRPS35,
CCL2, REELD1, FLAD1, ZNF460, CBFB, OTUD4, PEX1, GYS1, PHACTR4, LIMA1, C19orf47, PTER, DIS3, MFN1, MT-ATP6, PRR16, DYNC1H1, RTN3, GNA13, PPP6R1, DDOST, MMS19, POLE3, DAXX, ZNRD2,
FXYD5, BSG, RC3H1, ANKLE2, PTPRJ, PGAM1, MAPKAPK2, SLC39A1, H1-5, UBE4A, CHCHD1, ATRX, CPTP, PIK3R4, RPL19, MAU2, ATF6B, CCDC97, NUAK1, CYREN, NCLN, S100A6, ATF4, ENSG00000284292, PRLR,
FAAP20, CSNK2A3, NTRK2, TCEANC2, NSA2, CRK, UCP2, SP8, RPS6KA4, NCOA7, PBX1, PAFAH1B1, TPRKB, TRIM3, MS4A1, MAX, SERF2, ELMO2, TNS2, GNA12, IL2RB, SLC25A25, ANKRD33B, SGCB, PYGL,
ZNF426, EPHB4, PNRC1, ZKSCAN1, FHOD3, PCGF3, USB1, DYM, RHOG, RHOF, MEX3A, ATG9A, GRAMD1A, DDHD1, SIM2, DDX21, CDK19, RUVBL2, ARHGAP1, AKT2, CD44, RANBP10, ENTREP3, IKZF3, LAMA3,
HEXB, ASNS, TMEM127, NSL1, ADISSP, IST1, SLC10A7, PIK3C3, SPON2, TOMM6, CYC1, ADGRG1, CARHSP1, MYO9B, FBXW11, ARPC4, CS, STK39, PALLD, CDCA5, SLC39A14, DDX54, MCM2, SMYD5, SERINC3,
ALDH18A1, LMNA, NAA60, MAP4, ZSCAN12, TAP1, MUS81, PRKCD, NAMPT, KANK2, CRIP2, NFE2L1, SIDT1, ZNF444, CCDC85C, NSD2, TSLIG3A, HMG20B, NOTCH3, TKT, CAPN2, POP1, H6PD, PRUNE1, LVRN,
DHX33, LATS1, LRRC8A, SACK1D, RBCK1, TSEN54, NIBAN2, SORBS3, EXOC4, SGPP1, CREB3L3, ARHGAP18, BSDC1, RERE, ANPEP, ZCCHC2, TEPSIN, ZNF566, MED12, FAM168B, SPIDR, UBL5, SUMO3, FBRSL1, HNRNPC,
SNX15, ANKH, GALNT1, HDLBP, EYA1, RPN1, NFIB, NPNT, CYB561, CPT1A, EPRS1, LZIC, NISCH, EDC4, SH3GL1, VPS51, CEP120, RPS6KA3, ZNF777, GLT8D1, BTNL9, MOB3A, MOB3B, SLC16A1, HEATR3,
ZNF174, VPS35, VPS36, BICRAL, TUBA1A, RIC1, RHNO1, REST, TMED8, RPS6KC1, CAPRIN1, ERBB3, TAF8, TMEM183A, FASTKD2, H2BC5, TNF, USP36, CAMSAP3, EXPH5, MYC, FLNA, ZNF580, SLC15A3, APH1A,
NR2F6, HAPSTR1, PMF1, RNF20, LEMD2, SLC13A4, PABPC1, HIF1A, EXOC1, RPS6KB2, ALG2, GPI, ERGIC1, PELI1, FKBP1A, PRR11, LSM11, IRF3, GPAM, GATC, WDR18, KPNA4, PDXK, BRD10, ZNF121,
RAB22A, PPIF, WIZ, PPTC7, ZNF764, POLR2B, YKT6, ARLN, LRP6, TRIM38, ATP13A3, RND3, MYL6, ILRUN, TOR1AIP2, TPM2, MAPKAP1, RNF213, ANKRD13D, EXOSC10, PPRC1, MDFI, LIF, ZER1, ACTN4,
BCL3, SPTLC1, INO80D, POMT2, TNFRSF10B, LRFN4, SMARCA2, RBAK, RB1, NIT1, SASS6, CNPPD1, GNA11, GPR180, HIRA, NPTX1, HDGF, KDELR2, SMOX, ATP6V0D1, ABHD6, CCNYL1, ZNF282, GLO1, QNG1,
SPATC1L, ELK4, ANAPC15, LRRC8E, TPBG, OXA1L, RGP1, SEH1L, TIPRL, BAG3, PGK1, EIF5A, ENAH, ACOT9, NUDT21, DDX50, ALG9, C1orf226, TSLIG2, ZBTB43, EPG5, JKAMP, ATF7, GPCPD1, KLHDC10,
ASXL1, CDK12, PAGR1, COPA, CSRNP1, UBQLN4, CLTC, MMP24OS, ATRAID, BZW1, DCAF11, NONO, LMBR1L, ANXA11, CTC1, SLC39A6, SET, GATAD2A, HSPA5, NEURL4, CD79A, NAPA, IDH3B, SERP1, MRPS16,
LCP1, SNRPA, KIFC2, PPARGC1B, PMEL, HIST1H3B, PLK1, GRAMD1B, PRR12, GNB1, PDCD6IP, ZNF618, SFPQ, GPR107, DCAF7, VGLL4, UXT, SEC23A, CELF2, TUBG1, ZNF43, WDR7, DYRK2, XRCC6, SCAF1,
DPAGT1, LRP5, IMPDH1, HNRNPF, H2AC11, PPP3CA, TRIM4, ASB1, AP2M1, AGRN, SCAMP4, USF3, NEU1, PFDN1, KTI12, ACLY, ZBTB7A, CHP1, ZFC3H1, MTREX, RAD23B, EPHA2, BRK1, TRPS1, CTSD,
OTX1, PIK3C2B, ADGRL1, POLDIP2, FOSL1, P2RY10, RPS20, GUF1, PFAS, ATAT1, IQCE, SLC35A5, FURIN, HDAC2, PLOD1, ZSCAN29, MINK1, CBFA2T2, SLC16A3, NCBP3, CBLN2, ZNF384, SMIM12, GAREM1, NUDT3,
ANP32A, BRF2, CDK4, MTOR, OAS3, JADE3, TMEM192, SULT2B1, TNFAIP3, ATRN, UMAD1, NEDD4L, ENTPD1, EIF4A3, RIMOC1, CDON, TNRC6C, MKRN1, MON2, KPNA2, NEK2, ZBTB39, ITGB4, SVIP, FAM117A,
EHMT1, ARF3, GNPDA1, MCM3, COXFA4, TRAM1, MOSPD3, CYP11B1, TMEM33, BTAF1, DEDD, ENSG00000204422, LIMD1, ASRGL1, RNPEPL1, TK1, E2F8, ACP6, RIOK2, CPNE3, TNRC6A, SLC29A1, KBTBD4, SEMA7A, TRERF1,
TAF6, RB1CC1, DCXR, TRIM27, RPL36AL, ATG13, STC2, TXNRD1, SYDE2, IGF2BP2, UFL1, LRRC59, PHC2, NFKBIA, WWTR1, TXLNG, SLC6A9, FBRS, ALG5, PIGF, ZFAND3, CD276, SLC61A1, ILF2, EIF3I,
LUZP1, SRSF6, SLC7A5, PRMT1, ULK3, NDST1, KIAA2013, ATL3, UBE2G1, CELF1, ZMIZ2, ADPRH, RTCB, TTC5, SNX8, HNRNPU, FBXO42, ALDH9A1, OBI1, MYL12B, SMARCD2, ARRB2, KLC2, CEP43, PARP9,
HSPBP1, GABARAP, SEPTIN9, RYK, PXN, HELZ, SYPL1, IRF2BPL, TBP, IRF9, GSK3A, BHLHE40, ORMDL3, MT-CO2, ZBTB33, HELB, ELMOD3, C6orf89, TERF2, RSU1, ALDH1A3, NFYC, PGPEP1, BCL11A, SQSTM1,
PSAP, ACAA2, DDIT4, DTX4, CAPN1, FAM53C, GLS, DNPEP, SOX13, SYT16, ZNF718, LTBR, MAVS, HGH1, BCLAF1, ZNF175, IFI16, RNF24, PAIP1, VMA21, PHF21A, PGAP2, PKM, C1orf198, FAM107B,
DSTYK, HSPA8, STX5, MAP4K2, GPAT4, ELAVL1, SERPINH1, SNX11, ZBTB25, NPR3, RUNX2, WSB1, DENND2D, RETREG3, NOP2, ATPSCKMT, ZNF407, CAD, ADNP, NRIP1, BPNT2, FBXL3, DUSP2, SF3A3, HACD2,
LLPH, ADIPOR1, CUX1, PIKFYVE, AMER1, RAP1GAP2, CCNF, OST4, ADAM19, CNOT12, NSD1, EPB41L4B, PEDS1-UBE2V1, MMS22L, TGFB2, NREP, ZNRF2, MTCH2, ZC3H13, CDK6, NCEH1, TANK, DYRK1B, CSNK2A2, KRT7,
SLC30A8, RCN2, LDAH, MKI67, SHFL, RNF123, MAP3K11, ENY2, EXOSC4, TMX1, MAFB, REPIN1, ZNF543, SUPT7L, DDAH2, NRSN2, GBF1, FOXC1, NT5E, DDTL, RGMB, SACS, ZNF746, HOXA9, LPP,
ZMAT5, SHB, FBLN5, ZNF880, ELF3, SPHK2, TUT1, MLF2, RIPOR1, SEC31A, ERAP2, RNASEK-C17orf49, HLA-DPA1, TRIB3, THAP1, MT-CYB, ZYX, INPP5K, TMED3, CDK1, MTCL2, ESRP1, PRPF3, PARP16, GGA3,
KDM5C, NCSTN, RPL27A, CDKN2AIP, FER, TRAM1L1, SLC35H1, POLA1, PAFAH1B2, CDC25B, N4BP1, ANO8, UGCG, MYNN, AJUBA, DIP2B, STAM2, TMEM87A, TBC1D20, SUPT5H, METRNL, PDZRN4, UBE2D3, KCNK6, TOB2,
MKNK1, TMEM115, C6orf62, HEPH, EEF1G, TGIF2, CCT3, CACHD1, FBXL20, INO80E, SCAMP2, ATP5MC2, AKAP12, FYCO1, NF2, ENPP5, FBXO38, KPNA6, DCAF4, MOB1A, SRGAP2C, SMC5, SLFN5, SRP9, CD46,
EIF2B2, EIF2S3, GSK3B, ETV3, EIF3G, CLK3, EPC1, PUS7L, CAMSAP2, TMEM25, SLC25A39, ZBED5, MAGT1, MORC4, FAM217B, TET1, RPS16, SMARCA4, ST7, KAT6B, CYB5R3, IER5, DCLRE1A, TOM1L2, BCL2L12,
CHST11, STYX, TUBB, TXN2, R3HDM4, PTPN23, DENND5A, LMNB2, PLTP, FBXO33, PLCB3, PER1, SORBS1, RBM27, PFN1, RBM4, MT-ND1, ZFP36, CLN6, IL6R, PIAS4, MBTPS1, URM1, SDC4, ARFGEF1,
SMAD3, SLC44A2, ENSG00000249209, ZNF217, SOX4, HSPA4L, AASDHPPT, PRCP, RFC3, POLI, FTL, CBLB, TMEM267, ZDHHC18, PHF8, TPX2, VPS25, GRB10, ASPM, EPN2, KLHL28, SPRING1, IVNS1ABP, FAM171A1, NFIX,
TRIM41, SSR1, RFXANK, HP1BP3, PPP4C, MMD, ADRB2, CHTOP, TSPAN3, EPB41L4A, COPB1, ROMO1, ASB13, VIPAS39, OGFRL1, MGRN1, TBC1D2B, MEX3C, ARHGAP11A, NDE1, MKNK2, GAPVD1, LGR4, TACC3, VPS39,
ZNF37A, HIC1, MCU, LAD1, AGO1, NCOR1, HPS5, PPM1F, CAPZB, SLC6A6, BRI3, BRWD3, DERL1, TRAK2, ZNF490, ANTXR1, NPLOC4, F11R, TP53INP2, KLHL21, PSMB7, ASH1L, NDUFS3, AMOTL2, LRRC57,
MANEA, SIK1, BCDIN3D, WASHC5, HACL1, FOSB, TAOK2, DGAT1, PSMD14, FAM53B, ENSG00000285404, UBE2F, CHML, NKIRAS2, TTC21B, PLAG1, CXCL16, MID1, TMEM147, EHF, PPFIBP1, BBS12, CDK2AP2, CLPTM1L, FBXW7,
SPATA13, IER3, SHISA5, ZNF143, EFHD2, KLHL8, RAI1, SLC60A2, PHF12, GNL3L, ARL2, REEP5, ISOC2, SENP2, PPAN-P2RY11, NUP35, ID3, P4HB, RBM38, SEC22C, RORC, NUAK2, AP1S3, HOXA11, TUBB4B,
KLHL18, PTX3, BACH1, NARS1, TLE5, PPIB, NCKAP1L, GPRC5A, MLLT1, SEC61A2, PRAF2, SRGN, POLR2E, TSPOAP1, FREM3, MAF1, RNF167, ERN1, SLC35A4, POLR2I, ELOA, MEF2B, ZNF614, DISP1, LENG8,
CHORDC1, SLC35C1, SLC35A2, ATAD3A, PPIE, H2AX, PTPN3, AAR2, GATM, TAF1C, HLA-E, COL6A1, TSC1, RPL22, G3BP1, ABTB1, RBBP6, HS1BP3, EIF4A1, ERCC6, RNF25, RNF111, RNF44, ABCC1, SOCS4,
METTL25B, PNPT1, PLOD2, PTPMT1, DNMT1, C9orf78, TNIP1, KHDRBS1, STAU1, CEBPZOS, ZDHHC21, DDI2, CASP8, EMC10, PPP1R10, SHROOM3, EEF2K, GNAS, JAG1, MED28, AHR, SRSF10, MBD5, NOL7, DOT1L,
PATJ, TTK, UBE2E2, ARPC5L, UBTF, AGFG1, KCNA3, KIF18B, SMCR8, PLEKHF2, PIP4K2B, ACYP1, SHMT2, CNIH1, STMP1, PANK3, TUBAL3, ZBTB22, GOLGA4, CEP68, MYEOV, LNX2, ZBTB38, ZFYVE26, LIMK1,
TMEM52B, IREB2, ZBTB21, CHRM5, SLC31A1, HSP90AA1, SELENON, ZNF70, NRP2, ELOVL1, ZNF740, SLC1A5, RASSF5, WDR82, KMT5C, PAFAH2, RNASEK, NFATC2IP, SAC3D1, NUP58, ATP5MC1, SKIL, SRSF11, GPATCH8, OAS2,
RELA, NMT2, HIC2, ADRM1, HCN3, TMEM268, ZNF71, POLR3K, RBPJ, AKIRIN2, CITED4, MT-ND5, KCTD15, EPB41L1, PLA2G3, TMBIM6, PAX5, BMP2, OXSR1, LARP4B, RBSN, ALKBH1, TMEM234, POGK, H2BC14,
EIF1AX, GTPBP2, MRPL52, TMED4, GET3, ADAP1, POR, ARPC1A, FLNC, CRTC3, SELENBP1, RNF4, CTNND1, WDR25, BLCAP, MED29, PYM1, OR2K2, TEX264, IL33R, PTMS, NUCLEOLIN, NRM, PRSS23, SP2,
ACOT8, FBN1, BRD1, ZPR1, TBL1X, SLC22A23, ADGRF1, ENC1, MPRIP, TMED2, TMTC3, GANAB, TMEM109, EVI2B, TSPAN14, RPL15, TOPBP1, TBC1D16, CABIN1, AHNAK, PPARG, CHERP, SLCO3A1, MANEAL, TXNIP,
ABCB7, SLBP, CALM3, RUVBL1, MYO1E, MYL9, FITM2, GPR149, AGPAT1, DENND1A, TNFRSF18, MN1, QPRT, SECTM1, ARF4, MAP2K7, MED14, EIF2AK3, CLDN7, GALNT2, SLC9A3, BAG1, SYNPO, EXOSC2, ZNF549,
TECR, MORC3, ACVR2B, ELP1, AHCYL2, EXOC6B, NRP1, STX17, FOSL2, WLS, ALG13, ATXN7-1, TNFAIP1, IGF2R, WIPI2, PDE12, MPEG1, PGAP6, NEXMIF, PSEN1, PDHB, BASP1, LRRIQ1, CHIC1, AICDA,
EFCAB14, TPGS2, CDS2, GOPC, ZC3H3, SH3RF3, ABCC4, SCARB1, ERVK3-1, RNF38, PCNX4, BCAR3, NLGN2, TEX261, TENT5A, TMEM245, KLF8, COPG1, KAT6A, HNRNPA2B1, OTUD7B, ZSCAN32, IPO11, MRPL42, ZNF518B,
TBKBP1, GCNT2, LATS2, SLC27A4, RRP7A, ATIC, MEA1, ZNF436, JPH1, WDR6, ETHE1, RSF1, TROAP, LINS1, SBNO2, SLC12A6, GPER1, SLC52A2, KIF1C, PRKACA, MBOAT7, ECPAS, CECR2, DHRS2, SCAF8,
MMP1, TMEM9, PTGES2, CD274, THOP1, HADHB, AMPD2, E2F2, SSH1, UBE2O, SIRPA, ZNF710, S100A5, POLR3C, ZNF780A, DUSP8, LAMA5, CMC2, RAP2B, SUMF2, MET, TTI1, MSC, CARMIL3, KLHL9,
MPDZ, SULF2, RAB11FIP5, MYO1D, IQCB1, PDE3A, MED23, RLF, PATZ1, FLNB, SLC38A2, ZNF318, POMP, ECE1, TRIP6, ZNF681, BROX, CNN3, F2R, RGS8, CDC50A, ZNF605, DNAJC9, KLF10, ATN1,
ZNF33A, ZFP91, DNAJB2, HEATR1, TRIM22, HID1, MRPL19, MLXIP, HMGA1, EIF4E2, POLE, C3orf52, NBEAL2, SETD7, CSH1, SARAF, RNF41, SLC20A2, MOCOS, MAP4K5, ARCN1, CDK5R1, DPM3, DAGLA, HECTD1,
G2E3, ZDHHC3, SPTY2D1, ABRAXAS2, MON1B, VDAC2, ZNF496, VHL, FIBP, FRMD4B, RNF10, SLC60A1, NRARP, KCNK5, PARD3, CDKN1A, CNOT7, PSMA7, MARK2, SNRPB, UBA1, MFAP3, OXSM, HEPHL1, CDH1,
PSMD11, FKTN, BBX, RGS1, CLPX, METTL14, PYGO2, APOL6, ETV6, FBXO10, LITAF, OXCT1, BACE2, EMP2, SEPSECS, SERTAD3, MARCKS, RSL1D1, TRIM14, ZFP36L2, IFT20, PPARD, PLCG2, BRMS1, SLC4A2,
CELSR2, PSMA4, RTL8C, ARHGAP35, SOX9, KIF4A, AFF1, BAK1, CRTAP, TTPAL, FOXK1, CERT1, FHL1, SGTA, ZNF385A, YARS1, GIT1, INO80, ZNF532, UBE2L3, WDR12, RBM33, TBX19, KDM6B, ST3GAL4,
NRXN3, R3HCC1, CSNK1D, SLC25A44, WDR83OS, PKP4, PPP2R5E, SLC4A3, CLOCK, DCTN3, MRPS31, DDX51, ITGA2, MAP4K1, PIK3CD, YWHAB, METTL13, TOMM40, MAP3K2, CENPB, MAZ, ST8SIA4, CCNB1, MTMR12, OPA3,
H3C12, FZD8, H2AC17, MID1IP1, TENM4, KNSTRN, TRAPPC10, SLC39A10, SELENOI, REL, MYG1, CCR5, YIPF3, CARM1, CEP104, PRDX6, LBH, PLXNB3, TAF9B, PRCC, PCMT1, MBNL3, AVL9, BCAP31, ADAM15,
CADM4, VPS52, ZC3H10, SMOC1, CFL1, SLC35B2, TSPYL2, PCSK9, DNASE2, NAA30, UTP4, TRIM28, UNC13D, FSCN1, H1-0, PDIA3, ZNF780B, KCTD17, CAV1, SEC24B, COLGALT1, HYOU1, MARVELD2, TPI1, RXRA,
CSH2, MEPCE, CSTB, RPS2, CLN3, TMEM135, SLC25A28, VCP, C11orf58, STRN4, NUDT13, ST3GAL1, KIF3C, MAL2, CRTC2, SYDE1, ANXA7, RANGAP1, GPR176, SACK1H, ZNF146, ZNF3, ZNF277, NR1H2, EPAS1,
NR4A2, SNX1, UBAP1, RBM14, LETMD1, PYURF, NETO1, CALR, STK35, ZNF480, RAB7A, CASP2, GRK5, GPX8, KHNYN, SAMD4A, RGL2, IMPDH2, DHCR24, HCFC1R1, GBP1, DDX24, FAM171A2, WBP2, BRPF1,
BRD9, DBNDD1, SNAPC2, RGL1, PIK3R6, STYXL1, SLK, SERINC2, PRPF19, SMAP1, BHLHA9, HDAC1, PXDN, HOXA3, TMUB2, RPL18, RTL8B, CD24, PPP2R5D, RNF187, NDUFAB1, DNTTIP1, TMC6, UQCC4, TMEM179B,
IARS1, SZRD1, ZNF227, YLPM1, NFKBIE, ZCCHC7, UBE2A, INCENP, UBIAD1, CDR2, TOMM22, EPN1, PPP1R9B, GRN, KIDINS220, PRSS21, EXOSC9, BMPR1B, HERPUD1, SNRPF, ALDH3B1, ASIC1, IARS2, TFR2, QKI,
ALG11, STARD13, HNRNPH3, POLR1A, KRT76, MLEC, SEC16A, RPRD1A, FANCA, RUSF1, MRPL9, ZNF800, MRPS14, FOXO1, LAMP2, CBX1, ADAM22, SF3B1, ZNF142, FOXL2NB, PLXNA1, TCOF1, YWHAH, MTHFR, CRIM1,
CDYL, PAICS, ENSG00000198211, EEA1, CRKL, FAM135A, MED6, DLST, ANAPC1, GRIN1, AMD1, SRCAP, SLC50A1, NDRG1, KLHL23, TFAP4, IL6ST, FRK, PIGS, FBXO34, MATCAP2, MTFR1, ERI2, VDR, APOBEC3C,
STIM2, CAPZA2, FIP1L1, CALM1, SERTAD2, NACC1, RALY, GBA1, ARHGDIA, MUC3A, PCBD1, SLC37A3, PRXL2B, C1orf35, SCMH1, FIGN, TUBA4B, PHB1, POLDIP3, SLAMF1, SSBP4, ZXDB, PHF23, CD80, ZNF57,
TXNL4B, SLC38A7, TUBA1C, RAB11B, RAB35, RPL35, SLC39A9, TCF20, TEC, RUSC1, ULK2, CTDNEP1, POM121, GMPPB, DLG4, SRP14, CXCL5, EWSR1, CABLES1, SMC4, ZNF629, DPP8, SNX19, NPC1, ABHD4,
NABP1, STX10, MRPL48, ENSG00000270299, U2SURP, TAF5L, P3H2, MB, ENSG00000263020, ERRFI1, GJC1, PRR3, SLC3A2, NSMCE3, HTRA1, TSLIG3C, IQSEC1, GNB2, RNF114

Targets supported by qCLASH (1):
HOXA13
